Transcription factor: ZNF563 (zinc finger protein 563)
Species: Homo sapiens
Database: ChEA3 tissue library, pancreas
Content: genes co-expressed with the factor in samples of this tissue

Co-expressed genes (300):
SMIM8, IDNK, CRYZL1, LIAS, CISD2, COA5, ZNHIT3, IFT22, MPLKIP, FSAF1, LYRM4, SARNP, MRPS18C, HSCB, TATDN3, SCNM1, PPA2, RFESD, ZSWIM7, SRP19, ACYP2, EAPP, ARIH2OS, PET117, TMEM220,
NUDCD2, CNBD2, TSLIG1, SS18L2, TEX30, TRNAU1AP, IFT20, SPIN2B, LSM6, TMEM18, ARMCX7P, ZNG1B, SWSAP1, AAMDC, COMMD1, NUP42, C17orf75, NSMCE2, LSM8, VCF2, NFU1, TRAPPC2B, RNF113A, LENG1, MCEE,
NKAP, PSMD9, ZNG1E, ZNF583, DUSP11, RPAIN, MTHFD2L, TBPL1, MRPL40, ISCA2, WASHC3, SIRT5, LIPT1, GTPBP8, FMC1, ANAPC10, ANKRD39, NTAQ1, PIGBOS1, LINC00674, BET1, ZNF830, ZNF226, ITGAE, ZNF345,
MED30, CDC26, NKAPP1, CMC2, BOLA3, TCEAL1, MTRES1, MTHFS, MTFMT, ZBED11, CWC15, IFT43, YEATS4, GTF2H5, NDUFB5, MED7, ATPAF2, CRBN, RNF7, SERF1A, MRPL48, DIABLO, POLR3GL, TRMT10B, DNAJC19,
ZNF620, GNG10, NDUFB6, CAMLG, LAMTOR4, MRPL55, CYP20A1, COA8, SMIM20, DEMA1, CMC1, DYNLT2B, STX8, TUBD1, MORN2, PIN4, SNAPC5, SRI, RP11-434D12.1, THYN1, HMGN3, CHMP4A, SELENOK, KIF9, CHCHD7,
MRPS21, METTL23, PIGP, A1BG, SAP18, METTL5, RP11-566K19.12, ZNF567, MCUB, POLR2F, ZNF846, ZNF90, GUSBP3, MRPS31, MRPS33, COX11, LRTOMT, RBM34, SPAG16, DMAC1, NDUFA12, RSPH9, PTRHD1, NDUFA5, RPS18P9,
MDP1, MRPS11, ZNF576, LSM3, TRAPPC4, NME6, CFAP68, XPA, TSTD3P, LSM1, PHOSPHO2, ELAC1, ANAPC11, TASP1, CCNH, COX7A2L, POP5, MRPL22, CISD1, PIGH, SYF2, MRPL57, MTIF3, PTS, PHKG1,
NDUFA2, MITD1, LSM7, NDUFS4, NDUFAB1, FSD2, COMMD8, SMIM19, MPC2, SPCS1, ETFRF1, NBDY, EXOG, EXOSC1, FRG1, SMIM26, AMZ2P1, POLR2J, CCDC59, USE1, MED10, LSM10, CHCHD5, LRRC74BNL, DGUOK,
SWI5, MRPS25, SMIM11, TVP23C, TAF12, KGD4, PLGRKT, CTD-2006C1.13, EEF1AKMT2, ARL16, GTF2A2, SRA1, RBX1, SDHAF2, ANAPC15, VPS29, TXNDC17, TMEM17, RTCA, C11orf58, P2RX5-TAX1BP3, RP11-791G16.2, MGMT, RWDD1, IMMP1L,
CIMIP2A, FDX2, LLPH, SUMO1, TTC32, PPCS, PACRG, RP11-124L9.1, CATIP, C19orf73, HDDC2, SURF2, RP11-195F19.5, SLC25A4, SKIC8, PRR4, SPACA9, UQCR11, COMMD9, WDR83, DNAJC17, PCDH11Y, ACYP1, HOPX, NDUFB2,
ZNF277, TMEM42, TMEM242, APOO, UQCR10, ZNF669, TMEM14A, TMEM11, COX16, TRMT11, C8orf44, CINP, YBEY, IFT25, IMMP2L, C1orf50, CCDC28B, TIMM13, ATG10, DPY30, MCMDC2, IAH1, SPAG7, CNPY2, UQCC2,
ORMDL1, TIMM9, DERL2, DOCK8-AS1, CTD-2021K4.1, RP11-217O12.1, RBMX2, TRIM13, GTF3C6, RP11-33B1.1, ANAPC16, PTCD1, HDDC3, ETFBKMT, DCTN6, PSMG4, MRPL54, FAM229B, COX5B, CGRRF1, DYNC2LI1, MPC1, TIMM22, TM2D1, MRPL18
